# congenital central hypoventilation syndrome

Organism: Rattus norvegicus
Source: Rat Genome Database disease ontology annotations
Evidence codes: ISO sequence orthology; ISS sequence or structural similarity

An autonomic nervous system disease characterized by reduced responsiveness of the respiratory center to carbon dioxide, diminished pupillary light responses, and other symptoms related to defects in the autonomic nervous system and that has material basis in most commonly heterozygous mutation in the PHOX2B gene on chromosome 4p13 and less frequently mutations in the RET, GDNF, EDN3, BDNF, or ASCL1 genes.

Genes annotated directly (6):
- Bdnf (brain-derived neurotrophic factor): ISO PMID:11840487
- Edn3 (endothelin 3): ISO from CTD PMID:8696331
- Gdnf (glial cell derived neurotrophic factor): ISO from ClinVar PMID:11565554; ISO from CTD PMID:9497256
- Phox2b (paired-like homeobox 2b): ISO from ClinVar PMID:12631670; ISO from CTD PMID:12640453; ISO PMID:19201717; 2 more
- Ret (ret proto-oncogene): ISO from ClinVar PMID:10076558; ISO from ClinVar PMID:10090908; ISO from CTD PMID:12086152
- Tlx3 (T-cell leukemia, homeobox 3): ISS from MouseDO

Further genes annotated to more specific terms (2):
Lbx1 Myo1h

Identifier: DOID:0060731
Synonyms: CCHS; congenital central alveolar hypoventilation syndrome; congenital central hypoventilation; congenital failure of autonomic control; congenital Ondine curse; idiopathic congenital central alveolar hypoventilation
Parent terms: is a autosomal dominant disease; is a physical disorder; is a autonomic nervous system disease; is a syndrome; is a Hypoventilation; is a central sleep apnea
Child terms with annotated genes: Congenital Central Hypoventilation Syndrome 1 (2); Congenital Central Hypoventilation Syndrome 2 and Autonomic Dysfunction (1); Congenital Central Hypoventilation Syndrome 3 (1)
